decreased cell chemotaxis
Mus musculus, Mouse Genome Informatics, Mammalian Phenotype annotations of single-gene genotypes

reduction in the directed movement response of a motile cell guided by a specific chemical concentration gradient; movement may be towards a higher concentration (positive chemotaxis) or towards a lower concentration (negative chemotaxis)

Identifier: MP:0011825
Synonyms: reduced cell chemotaxis
Parent terms: is a abnormal cell chemotaxis; is a decreased cell migration
Child terms with annotated genes: decreased fibroblast chemotaxis (6); decreased lymphocyte chemotaxis (3)

Genes whose perturbation gives this phenotype (2):
- Tmem102 (transmembrane protein 102): Tmem102<tm1.1Jyen>/Tmem102<tm1.1Jyen> PMID:23620790
- Vcam1 (vascular cell adhesion molecule 1): Vcam1<tm1Dmil>/Vcam1<tm1Dmil> PMID:26034041; Vcam1<tm2Dmil>/Vcam1<tm2Dmil> PMID:26034041

Further genes annotated to more specific terms (9):
Ager, Arhgap45, Arhgef7, Cav1, Gmfg, Nfkb2, Plec, Rab13, Spp1
